mmu-miR-880-3p
Mus musculus, Enrichr library miRTarBase 2017

Set type: experimentally supported targets of a microRNA
Resource: http://mirtarbase.mbc.nctu.edu.tw/

Genes (10):
- Dcaf6 (DDB1 and CUL4 associated factor 6)
- Fem1a (fem 1 homolog a)
- Klhl21 (kelch-like 21)
- Man1b1 (mannosidase, alpha, class 1B, member 1)
- Pbdc1 (polysaccharide biosynthesis domain containing 1)
- Plxnc1 (plexin C1)
- Ppp2r2c (protein phosphatase 2, regulatory subunit B, gamma)
- Rs1 (retinoschisis (X-linked, juvenile) 1 (human))
- Scfd2 (Sec1 family domain containing 2)
- ZNF3
